Organism: Homo sapiens
Source: Enrichr library Rare Diseases AutoRIF Gene Lists
Set type: genes associated with a disease
Resource: https://amp.pharm.mssm.edu/geneshot/

Genes (130):
- ACTA1 (actin alpha 1, skeletal muscle)
- ACTA2 (actin alpha 2, smooth muscle)
- ACTC1 (actin alpha cardiac muscle 1)
- ACTN1 (actinin alpha 1)
- ACTN2 (actinin alpha 2)
- AFAP1 (actin filament associated protein 1)
- AIFM1 (apoptosis inducing factor mitochondria associated 1)
- ALMS1 (ALMS1 centrosome and basal body associated protein)
- ANKRD1 (ankyrin repeat domain 1)
- APOA2 (apolipoprotein A2)
- ASPH (aspartate beta-hydroxylase)
- BAD (BCL2 associated agonist of cell death)
- BICD2 (BICD cargo adaptor 2)
- BIN1 (bridging integrator 1)
- C2 (complement C2)
- C7 (complement C7)
- CA2 (carbonic anhydrase 2)
- CAPS (calcyphosine)
- CAV1 (caveolin 1)
- CAV3 (caveolin 3)
- CCND1 (cyclin D1)
- CD4 (CD4 molecule)
- CFL2 (cofilin 2)
- CHRNA1 (cholinergic receptor nicotinic alpha 1 subunit)
- CHRND (cholinergic receptor nicotinic delta subunit)
- CHRNG (cholinergic receptor nicotinic gamma subunit)
- CNNM4 (cyclin and CBS domain divalent metal cation transport mediator 4)
- COIL (coilin)
- CRYAB (crystallin alpha B)
- CUL3 (cullin 3)
- DMD (dystrophin)
- DMPK (DM1 protein kinase)
- DNM2 (dynamin 2)
- DSC2 (desmocollin 2)
- DSG2 (desmoglein 2)
- DSP (desmoplakin)
- DYSF (dysferlin)
- EMB (embigin)
- ERG (ETS transcription factor ERG)
- FBXO30 (F-box protein 30)
- FLNA (filamin A)
- FLNC (filamin C)
- GADD45A (growth arrest and DNA damage inducible alpha)
- GAN (gigaxonin)
- GJB6 (gap junction protein beta 6)
- GNE (glucosamine (UDP-N-acetyl)-2-epimerase/N-acetylmannosamine kinase)
- GPX1 (glutathione peroxidase 1)
- GYG1 (glycogenin 1)
- HDAC5 (histone deacetylase 5)
- JUP (junction plakoglobin)
- KBTBD13 (kelch repeat and BTB domain containing 13)
- KLHL40 (kelch like family member 40)
- KLHL41 (kelch like family member 41)
- KY (kyphoscoliosis peptidase)
- LMNA (lamin A/C)
- LMOD3 (leiomodin 3)
- LPIN1 (lipin 1)
- MAK (male germ cell associated kinase)
- MAL (mal, T cell differentiation protein (MAL blood group))
- MBP (myelin basic protein)
- MCOLN1 (mucolipin TRP cation channel 1)
- MID1 (midline 1)
- MMD (monocyte to macrophage differentiation associated)
- MSC (musculin)
- MTM1 (myotubularin 1)
- MYC (MYC proto-oncogene, bHLH transcription factor)
- MYF6 (myogenic factor 6)
- MYH1 (myosin heavy chain 1)
- MYH2 (myosin heavy chain 2)
- MYH3 (myosin heavy chain 3)
- MYH6 (myosin heavy chain 6)
- MYH7 (myosin heavy chain 7)
- MYH8 (myosin heavy chain 8)
- MYH9 (myosin heavy chain 9)
- MYO18B (myosin XVIIIB)
- MYOT (myotilin)
- MYPN (myopalladin)
- NANOG (Nanog homeobox)
- NEB (nebulin)
- NMS (neuromedin S)
- NPL (N-acetylneuraminate pyruvate lyase)
- NRM (nurim)
- PALM (paralemmin)
- PAX7 (paired box 7)
- PCNA (proliferating cell nuclear antigen)
- PIGA (phosphatidylinositol glycan anchor biosynthesis class A)
- PKP2 (plakophilin 2)
- PLEC (plectin)
- PML (PML nuclear body scaffold)
- POLE (DNA polymerase epsilon, catalytic subunit)
- PRKN (parkin RBR E3 ubiquitin protein ligase)
- PTH (parathyroid hormone)
- PTK2 (protein tyrosine kinase 2)
- RAN (RAN, member RAS oncogene family)
- RAPSN (receptor associated protein of the synapse)
- RET (ret proto-oncogene)
- RHO (rhodopsin)
- RYR1 (ryanodine receptor 1)
- RYR2 (ryanodine receptor 2)
- RYR3 (ryanodine receptor 3)
- SCT (secretin)
- SELENON (selenoprotein N)
- SMN1 (survival of motor neuron 1, telomeric)
- SOD2 (superoxide dismutase 2)
- SQSTM1 (sequestosome 1)
- SRF (serum response factor)
- STAM (signal transducing adaptor molecule)
- STAR (steroidogenic acute regulatory protein)
- TAT (tyrosine aminotransferase)
- TCAP (titin-cap)
- TFAM (transcription factor A, mitochondrial)
- TG (thyroglobulin)
- TMOD1 (tropomodulin 1)
- TMOD4 (tropomodulin 4)
- TNNI2 (troponin I2, fast skeletal type)
- TNNT1 (troponin T1, slow skeletal type)
- TNNT3 (troponin T3, fast skeletal type)
- TPM1 (tropomyosin 1)
- TPM2 (tropomyosin 2)
- TPM3 (tropomyosin 3)
- TPM4 (tropomyosin 4)
- TPO (thyroid peroxidase)
- TTN (titin)
- TYR (tyrosinase)
- UCP3 (uncoupling protein 3)
- VCL (vinculin)
- VCP (valosin containing protein)
- VIM (vimentin)
- WASL (WASP like actin nucleation promoting factor)
- ZYX (zyxin)

Gene list: Rod myopathy
